Organism: Homo sapiens
Source: Enrichr library BioPlanet 2019
Set type: genes taking part in a curated pathway
Resource: https://tripod.nih.gov/bioplanet/

Genes (31):
- FTCD (formimidoyltransferase cyclodeaminase)
- DNMT1 (DNA methyltransferase 1)
- FOLH1B (folate hydrolase 1B (pseudogene))
- AMT (aminomethyltransferase)
- ALDH1L1 (aldehyde dehydrogenase 1 family member L1)
- ATIC (5-aminoimidazole-4-carboxamide ribonucleotide formyltransferase/IMP cyclohydrolase)
- SHMT1 (serine hydroxymethyltransferase 1)
- AHCYL2 (adenosylhomocysteinase like 2)
- ST20-MTHFS (ST20-MTHFS readthrough)
- MTHFD1L (methylenetetrahydrofolate dehydrogenase (NADP+ dependent) 1 like)
- DNMT3A (DNA methyltransferase 3 alpha)
- SHMT2 (serine hydroxymethyltransferase 2)
- MTFMT (mitochondrial methionyl-tRNA formyltransferase)
- AHCY (adenosylhomocysteinase)
- MAT2B (methionine adenosyltransferase 2 non-catalytic beta subunit)
- TYMS (thymidylate synthetase)
- FOLH1 (folate hydrolase 1)
- MTHFD2 (methylenetetrahydrofolate dehydrogenase (NADP+ dependent) 2, methenyltetrahydrofolate cyclohydrolase)
- BHMT (betaine--homocysteine S-methyltransferase)
- MTHFD2L (methylenetetrahydrofolate dehydrogenase (NADP+ dependent) 2 like)
- MTRR (5-methyltetrahydrofolate-homocysteine methyltransferase reductase)
- DNMT3B (DNA methyltransferase 3 beta)
- MTHFS (methenyltetrahydrofolate synthetase)
- MTHFR (methylenetetrahydrofolate reductase)
- MTR (5-methyltetrahydrofolate-homocysteine methyltransferase)
- DHFR (dihydrofolate reductase)
- MAT1A (methionine adenosyltransferase 1A)
- MTHFD1 (methylenetetrahydrofolate dehydrogenase, cyclohydrolase and formyltetrahydrofolate synthetase 1)
- TCN2 (transcobalamin 2)
- ALDH1L2 (aldehyde dehydrogenase 1 family member L2)
- GART (phosphoribosylglycinamide formyltransferase, phosphoribosylglycinamide synthetase, phosphoribosylaminoimidazole synthetase)

Gene list: One-carbon metabolism
